Gene set: achromatopsia
Species: Homo sapiens
Database: Harmonizome dataset GeneRIF Biological Term Annotations
Description: A color blindness that is characterized by a congenital color vision disorder, the inability to perceive color and to achieve satisfactory visual acuity at high light levels has_material_basis_in autosomal recessive inheritance. (Human Disease Ontology, DOID_13911)
Set type: biological term
Association: gene-biological term associations from literature-supported statements describing functions of genes
Measurement: association by literature curation

Genes (9):
ABCA4, CHM, CNGA3, CNGB3, GNAT2, NMNAT1, PDE6C, RP1, USH2A
